Relations of Homo sapiens SLC25A20 in MSigDB transcription factor motif sets, through Pathway Commons

SLC25A20 has its expression controlled by ELK1; SP1.